Kinase: SGK1 (serum/glucocorticoid regulated kinase 1)
Organism: Homo sapiens
Source: KEA3, BioGRID 2021 library
Content: binding partners from BioGRID

Interacting proteins (64):
- AKT1S1 (AKT1 substrate 1)
- ARL5B (ARF like GTPase 5B)
- ASPG (asparaginase)
- CAMKK2 (calcium/calmodulin dependent protein kinase kinase 2)
- CARHSP1 (calcium regulated heat stable protein 1)
- CD40 (CD40 molecule)
- CDC37 (cell division cycle 37, HSP90 cochaperone)
- CDKN1B (cyclin dependent kinase inhibitor 1B)
- CETN3 (centrin 3)
- COMMD1 (copper metabolism domain containing 1)
- ELAVL1 (ELAV like RNA binding protein 1)
- FANCA (FA complementation group A)
- FKBP5 (FKBP prolyl isomerase 5)
- GADD45G (growth arrest and DNA damage inducible gamma)
- HRAS (HRas proto-oncogene, GTPase)
- HSP90AA1 (heat shock protein 90 alpha family class A member 1)
- HSPA4 (heat shock protein family A (Hsp70) member 4)
- IARS1 (isoleucyl-tRNA synthetase 1)
- IGHA1 (immunoglobulin heavy constant alpha 1)
- IKBKG (inhibitor of nuclear factor kappa B kinase regulatory subunit gamma)
- KPNA2 (karyopherin subunit alpha 2)
- LRPAP1 (LDL receptor related protein associated protein 1)
- LTF (lactotransferrin)
- MAGEA1 (MAGE family member A1)
- MAL2 (mal, T cell differentiation protein 2)
- MAPK7 (mitogen-activated protein kinase 7)
- MAPKAP1 (MAPK associated protein 1)
- MAPT (microtubule associated protein tau)
- MLLT3 (MLLT3 super elongation complex subunit)
- MTOR (mechanistic target of rapamycin kinase)
- MYH14 (myosin heavy chain 14)
- NDRG1 (N-myc downstream regulated 1)
- NDRG4 (NDRG family member 4)
- NEDD4 (NEDD4 E3 ubiquitin protein ligase)
- NEDD4L (NEDD4 like E3 ubiquitin protein ligase)
- NHERF2 (NHERF family PDZ scaffold protein 2)
- PA2G4 (proliferation-associated 2G4)
- PCCA (propionyl-CoA carboxylase subunit alpha)
- PDK1 (pyruvate dehydrogenase kinase 1)
- PDPK1 (3-phosphoinositide dependent protein kinase 1)
- PIGR (polymeric immunoglobulin receptor)
- PIK3CA (phosphatidylinositol-4,5-bisphosphate 3-kinase catalytic subunit alpha)
- PIN1 (peptidylprolyl cis/trans isomerase, NIMA-interacting 1)
- PPP2CA (protein phosphatase 2 catalytic subunit alpha)
- RABAC1 (Rab acceptor 1)
- RAF1 (Raf-1 proto-oncogene, serine/threonine kinase)
- RAP2A (RAP2A, member of RAS oncogene family)
- RICTOR (RPTOR independent companion of MTOR complex 2)
- RPTOR (regulatory associated protein of MTOR complex 1)
- SCNN1B (sodium channel epithelial 1 subunit beta)
- SGK1 (serum/glucocorticoid regulated kinase 1)
- STUB1 (STIP1 homology and U-box containing protein 1)
- SYVN1 (synoviolin 1)
- TMEM184C (transmembrane protein 184C)
- TRIM25 (tripartite motif containing 25)
- TSC22D3 (TSC22 domain family member 3)
- TUFM (Tu translation elongation factor, mitochondrial)
- UBC (ubiquitin C)
- VCP (valosin containing protein)
- WNK1 (WNK lysine deficient protein kinase 1)
- WNK2 (WNK lysine deficient protein kinase 2)
- WNK4 (WNK lysine deficient protein kinase 4)
- YWHAQ (tyrosine 3-monooxygenase/tryptophan 5-monooxygenase activation protein theta)
- YWHAZ (tyrosine 3-monooxygenase/tryptophan 5-monooxygenase activation protein zeta)
